GO term: chromium ion transmembrane transporter activity
Species: Rattus norvegicus
Database: Gene Ontology annotations
Description: Enables the transfer of chromium (Cr) ions from one side of a membrane to the other.
Identifier: GO:0070835
Parent terms: is a transmembrane transporter activity
Aspect: molecular function
Evidence codes: ISO sequence orthology

Shown not to apply (1):
- Slc11a2 (solute carrier family 11 member 2): enables, ISO
